regulation of activation of Janus kinase activity (GO:0010533)
Mus musculus, miEAA, GO Annotations indirect mature

microRNAs (2):
- mmu-miR-155-5p
- mmu-miR-155-3p
